Gene list: B cell:Undefined
Species: Homo sapiens
Database: Enrichr library CellMarker Augmented 2021
Set type: marker genes of a cell type
Resource: http://biocc.hrbmu.edu.cn/CellMarker/

Genes (83):
- SELL (selectin L)
- CCR2 (C-C motif chemokine receptor 2)
- IL6ST (interleukin 6 cytokine family signal transducer)
- CD68 (CD68 molecule)
- IL12RB1 (interleukin 12 receptor subunit beta 1)
- IL2RA (interleukin 2 receptor subunit alpha)
- CD80 (CD80 molecule)
- TNFRSF9 (TNF receptor superfamily member 9)
- FCGR2C (Fc gamma receptor IIc (gene/pseudogene))
- CCR10 (C-C motif chemokine receptor 10)
- CD14 (CD14 molecule)
- CD48 (CD48 molecule)
- CSF1R (colony stimulating factor 1 receptor)
- CD69 (CD69 molecule)
- ITGAX (integrin subunit alpha X)
- IL7R (interleukin 7 receptor)
- CD40LG (CD40 ligand)
- CD2 (CD2 molecule)
- CR2 (complement C3d receptor 2)
- IL21R (interleukin 21 receptor)
- ITGB2 (integrin subunit beta 2)
- CD63 (CD63 molecule)
- CD19 (CD19 molecule)
- CD1C (CD1c molecule)
- CD40 (CD40 molecule)
- ICAM2 (intercellular adhesion molecule 2)
- SPN (sialophorin)
- IL18R1 (interleukin 18 receptor 1)
- ENTPD1 (ectonucleoside triphosphate diphosphohydrolase 1)
- MS4A1 (membrane spanning 4-domains A1)
- PAX5 (paired box 5)
- BST1 (bone marrow stromal cell antigen 1)
- PTPRC (protein tyrosine phosphatase receptor type C)
- BCR (BCR activator of RhoGEF and GTPase)
- PECAM1 (platelet and endothelial cell adhesion molecule 1)
- CD1D (CD1d molecule)
- ITGAM (integrin subunit alpha M)
- TLR4 (toll like receptor 4)
- CXCR3 (C-X-C motif chemokine receptor 3)
- CD79B (CD79b molecule)
- CR1 (complement C3b/C4b receptor 1 (Knops blood group))
- FCGR3A (Fc gamma receptor IIIa)
- FCGR3B (Fc gamma receptor IIIb)
- TNFRSF13B (TNF receptor superfamily member 13B)
- CD86 (CD86 molecule)
- CTLA4 (cytotoxic T-lymphocyte associated protein 4)
- NT5E (5'-nucleotidase ecto)
- CD163 (CD163 molecule)
- CD5 (CD5 molecule)
- IL6R (interleukin 6 receptor)
- TNFRSF13C (TNF receptor superfamily member 13C)
- LAIR1 (leukocyte associated immunoglobulin like receptor 1)
- CCR6 (C-C motif chemokine receptor 6)
- ITGA4 (integrin subunit alpha 4)
- ZAP70 (zeta chain of T cell receptor associated protein kinase 70)
- CD22 (CD22 molecule)
- SDC1 (syndecan 1)
- CD81 (CD81 molecule)
- BST2 (bone marrow stromal cell antigen 2)
- ADGRE5 (adhesion G protein-coupled receptor E5)
- CD9 (CD9 molecule)
- IL17RA (interleukin 17 receptor A)
- MME (membrane metalloendopeptidase)
- CD79A (CD79a molecule)
- IL2RB (interleukin 2 receptor subunit beta)
- CCR4 (C-C motif chemokine receptor 4)
- TNFSF4 (TNF superfamily member 4)
- CD34 (CD34 molecule)
- LY9 (lymphocyte antigen 9)
- CD38 (CD38 molecule)
- FCER2 (Fc epsilon receptor II)
- CD24 (CD24 molecule)
- SLAMF1 (signaling lymphocytic activation molecule family member 1)
- IL13RA1 (interleukin 13 receptor subunit alpha 1)
- CXCR5 (C-X-C motif chemokine receptor 5)
- FCGR2A (Fc gamma receptor IIa)
- FCGR2B (Fc gamma receptor IIb)
- CD83 (CD83 molecule)
- PDCD1 (programmed cell death 1)
- CD27 (CD27 molecule)
- CD84 (CD84 molecule)
- CD70 (CD70 molecule)
- FLT3 (fms related receptor tyrosine kinase 3)
